# childhood hypophosphatasia

Organism: Homo sapiens
Source: GenCC gene-disease validity submissions

Genes (1):
- ALPL (alkaline phosphatase, biomineralization associated): definitive (autosomal recessive, Laboratory for Molecular Medicine); supportive (autosomal dominant, Orphanet) PMID:10737975 PMID:17916236

Identifier: MONDO:0009428
